# Sterol Metabolic Process (GO:0016125)

Organism: Homo sapiens
Source: Enrichr library GO Biological Process 2026
Set type: genes annotated to a Gene Ontology biological process
Resource: http://www.geneontology.org/

Genes (72):
ABCA1, ABCA5, ABCG1, ANGPTL3, APOA1, APOA4, APOA5, APOB, APOE, APOF, APOL2, CES1, CETP, CH25H, CLN6, CLN8, CYP11A1, CYP11B1, CYP11B2, CYP19A1, CYP1B1, CYP21A2, CYP27A1, CYP39A1, CYP46A1,
CYP4V2, CYP51A1, CYP7A1, CYP7B1, CYP8B1, EBP, FAXDC2, FDX1, GBA1, GBA2, HDLBP, HMGCR, IL4, INSIG1, INSIG2, LCAT, LDLRAP1, LIPA, MBTPS2, NR0B2, NSDHL, OSBPL1A, OSBPL5, PIP4P1, PMVK,
PPARD, PRKAG2, SCAP, SOAT1, SOAT2, SQLE, SREBF1, SREBF2, STARD3, SULT1C3, SULT2A1, SULT2B1, TSKU, UGT1A1, UGT1A10, UGT1A3, UGT1A4, UGT1A5, UGT1A6, UGT1A7, UGT1A8, UGT1A9
